arginase activity
Macaca mulatta, Gene Ontology annotations

Catalysis of the reaction: L-arginine + H2O = L-ornithine + urea.

Identifier: GO:0004053
Parent terms: is a hydrolase activity, acting on carbon-nitrogen (but not peptide) bonds, in linear amidines
Aspect: molecular function
Evidence codes: IBA biological aspect of ancestor; IEA electronic annotation

Genes annotated directly (3):
- AGMAT (agmatinase (putative)): enables, IEA
- ARG1 (arginase 1): enables, IBA; IEA
- ARG2 (arginase 2): enables, IEA; IBA
